GO term: K63-linked deubiquitinase activity
Species: Bos taurus
Database: Gene Ontology annotations
Description: Hydrolysis of a ubiquitin unit from a ubiquitinated protein linked via the Lys63 residue of ubiquitin.
Identifier: GO:0061578
Synonyms: K63-specific deubiquitinase activity; Lys63-specific deubiquitinase activity
Parent terms: is a deubiquitinase activity
Aspect: molecular function
Evidence codes: IBA biological aspect of ancestor; IEA electronic annotation; ISS sequence or structural similarity

Genes annotated directly (3):
- CYLD (CYLD lysine 63 deubiquitinase): enables, ISS; IBA
- OTUD4 (OTU deubiquitinase 4): enables, IBA; IEA
- OTUD5 (OTU deubiquitinase 5): enables, IBA; IEA

Genes annotated directly: enables, IEA (5):
STAMBPL1 USP54 DESI2 BRCC3 STAMBP
